Organism: Homo sapiens
Source: Alliance of Genome Resources disease annotations
Evidence codes: IAGP association of genotype and phenotype; IEA electronic annotation; IEP expression pattern

Associated genes (12):
- ADIPOQ (adiponectin, C1Q and collagen domain containing): marker, IEP PMID:16321391
- B2M (beta-2-microglobulin): marker, IEP PMID:21314441
- CCN1 (cellular communication network factor 1): marker, IEP PMID:33222686
- DAB2IP (DAB2 interacting protein): implicated, IAGP PMID:20622881
- MTHFR (methylenetetrahydrofolate reductase): implicated, IAGP PMID:16274479
- NPY (neuropeptide Y): marker, IEP PMID:21468772
- NPY1R (neuropeptide Y receptor Y1): marker, IEP PMID:21468772
- NPY2R (neuropeptide Y receptor Y2): marker, IEP PMID:21468772
- NPY5R (neuropeptide Y receptor Y5): marker, IEP PMID:21468772
- P2RY12 (purinergic receptor P2Y12): implicated, IAGP PMID:14662702
- SERPINE1 (serpin family E member 1): marker, IEP PMID:9201602
- TRPA1 (transient receptor potential cation channel subfamily A member 1): marker via orthology, IEA based on Trpa1 (Rno)

Disease: peripheral artery disease
An artery disease that is characterized by build up of plaque in the arteries that carry blood to your head, organs, and limbs.
Identifier: DOID:0050830
Synonyms: peripheral arterial disease; peripheral arterial diseases; peripheral artery diseases
Parent terms: is a artery disease; is a atherosclerosis; is a peripheral vascular disease
